Set: Breast MCF-7 BTO:0000093 MCF7 4-OHT R1
Species: Homo sapiens
Database: Enrichr library ProteomicsDB 2020
Set type: proteins with high abundance in a cell line or tissue by mass spectrometry
Resource: https://www.proteomicsdb.org/

Genes (1992):
INSR, MED15, PPM1D, ANKIB1, SLC7A2, PRDM10, ACOX3, RINT1, NELFB, MGA, SNX24, UBE2D1, ANXA9, ZNF451, BOD1L1, FUCA2, SEMA3C, CRYZL1, EDEM3, CDC26, RPTOR, GLA, PNO1, MED12, CCP110,
LTBR, PALM3, PHF8, RABAC1, NRBF2, CTNNAL1, THADA, SRSF10, BCS1L, NELFE, NHERF1, SAP130, PUSL1, CLMN, PPM1B, HID1, HPS3, PHF2, NHERF2, BRD8, FNBP1L, LMBRD1, SASH1, COG2, PHACTR4,
NCKAP1, NEBL, CCND1, ENTPD5, ABCC5, CMAS, LPCAT4, TRAF2, TRMT5, SCAMP2, GALNS, CANT1, SIKE1, PRSS8, STXBP1, SGK3, NHLRC2, FRA10AC1, DEPTOR, PIP4K2C, GSTCD, PKP3, HPGD, UGCG, NFKBIB,
NLN, GPATCH2, CETN2, RABGEF1, PIEZO1, SYF2, ARID2, SSNA1, PTPN13, MUC1, PTPN9, SH3BP5L, SH2D4A, ANAPC16, LIN37, ZMAT2, PZP, EPB41L1, TRAPPC12, NADK, KIF1B, VPS37C, RPAIN, SCD5, INTS15,
POFUT2, BIN3, FIG4, RMDN3, IRF2BP1, PPCDC, INTS10, NIPA1, ZNF217, MTR, FYCO1, RC3H1, PTPRF, CSNK1G1, DHX57, DGKE, PNPLA8, AP4B1, SPICE1, SLC4A2, RNF13, PABIR2, DDX59, PIH1D1, TARS3,
MAPKAP1, NOTCH2, PPIL3, LEPROT, METTL15, PICK1, R3HCC1, ZFHX3, SETMAR, DSTYK, RTN4IP1, KRIT1, LRRC8A, PLCB4, ADSS1, H1-0, CEP76, CHD2, GSE1, DNAJC1, GSK3B, ZFP62, SCRN1, EFR3A, SLC9D1,
CIZ1, PTPN23, ARVCF, RFX1, TPCN1, PHLDA3, ACAD9, RAD21, POLR3F, CCDC97, C5orf15, PKIB, ERCC2, IGF1R, DHRS2, ZNF148, RPP38, ISY1, TAF6L, FHIP2B, MCCC1, MED21, UBL3, DNAJC13, HOOK2,
LRRC1, PHF21A, EXOC7, POLE3, NUDT8, TAF5L, NTAQ1, UBAC1, UVSSA, PSPC1, UBR2, FBXO3, CLCC1, XPR1, AHDC1, SLC39A1, ELP1, FZD6, EPHB4, YPEL5, TERF2, DIP2C, SNRNP27, HASPIN, CHURC1,
ACAD11, APBB2, PRR12, FOXRED2, SPEN, SIPA1L1, PTPRA, THEM6, PCYOX1L, TAX1BP1, WDR59, STARD13, MTCL2, TCEAL4, XAB2, NAGLU, CELSR2, EXOC5, OGFR, PRMT6, PAPSS2, BCOR, VIRMA, KLHL36, SYT1,
C1D, LSR, BAZ1A, TERF2IP, C5orf22, AFTPH, CMTM4, NUDT16, JAK1, ARFIP2, FLCN, ERLIN2, LSS, GALNT4, GTF3C1, B3GALT6, ANKRD39, MGRN1, NME2P1, PTK2, NAA20, HMGCR, NHLRC3, CCDC77, GEMIN8,
PHKG2, CDC42BPB, FBXO22, USP36, GNPTG, PSMD12, FOXO3, BRPF1, CASKIN2, BICD1, MTMR3, RCE1, TMEM164, SEC22A, SGF29, TNRC18, SIN3B, TRIM32, XIRP1, ECSIT, APH1A, ELOVL7, TMEM192, FER, GDF15,
VPS4A, ATE1, SP3, DNAJC11, HEATR5A, RBM19, COG8, CHKA, SCRIB, CACNA2D1, DNAJC12, TRIM27, EARS2, GINS1, FRMD8, GGT7, ESPN, FHIT, HECTD3, RPP25, MIF4GD, TRAF7, TYSND1, ZNRF1, YLPM1,
RAVER2, MED24, MAFK, C6orf132, SETDB1, WWC3, GPAM, TAB2, ACSS1, PTPMT1, ATAD5, NFATC2IP, SZT2, BBX, KNTC1, TOMM40L, GALNT12, TJP3, LANCL2, MB21D2, ZBTB7B, LARP6, GOLGA1, PFDN4, ACOT8,
GATC, RAB2B, SHKBP1, CROT, SHROOM2, BCAR1, WWP2, ZNF185, UBTD2, ITFG1, TJAP1, MORC3, SCARB2, EBAG9, PCNT, CDCA2, KIF18A, EFHD1, KRT8, PPIL4, PPP4R3A, NKIRAS2, PPIL2, ELK1, MVK,
IDUA, KPNA3, NDUFAF1, KIF21A, CPSF2, THUMPD2, SYNE2, SOX2, PDK3, FUT8, RAB20, ATRN, SPAG7, ENGASE, NCOA3, USP25, HSDL1, MAN1A1, SMARCD2, PODXL2, THOC7, CEP128, NEFM, ANKRD27, PAIP2B,
CDKN1B, QSOX1, SCG2, TNK1, HOOK1, ATP6V1C1, PDE6D, ARK2N, ACTR6, DBR1, UBE2G2, AGAP1, RPS6KB1, ATXN7L3B, SYNJ1, PGM3, OSBPL9, CCDC59, PHKA1, C1orf122, MOCS3, AKT1, KPNA2, MPHOSPH6, TTC39A,
NR2F2, TANC1, IQSEC1, MAML1, TMEM168, NRBP2, CBLB, ADCK1, PRKCI, RPS6KA5, PIGO, ARHGAP21, NCDN, DNAJC16, KIAA0319L, TEPSIN, RNF149, RECQL4, NDUFAF5, NEDD4L, CHMP7, GORAB, COBLL1, TMEM131, MBOAT7,
ATG4B, ATP6V1F, EML1, TMTC3, GLCE, BRD9, ODF2, CAMSAP3, AKAP13, BRMS1, CTTNBP2NL, VPS25, FAAH, USF2, PAK4, PRKAR2A, TBCK, COMMD3, RIPK2, NUMBL, KIF1C, SNX6, CSNK1A1, NUFIP1, ZFYVE1,
NUDT12, CUX1, EXOC8, PAF1, TLE1, HERC2, MAP4K5, PCNX3, DCD, SIPA1L3, ME1, ATG101, SNX13, MACROD1, TBC1D2B, ATL2, EXOC2, MSL1, PLCD3, DDX49, TNFSF13B, TUBGCP5, TAB3, MAF1, FXR2,
SNX4, AKAP1, QSOX2, CDK16, JAK2, CEP135, NCS1, EPPK1, CHPF2, ABCD1, HMGXB4, SYNJ2, C1orf52, NOL8, METTL3, TM9SF4, DMXL2, MACROH2A2, GABPA, GON4L, TBC1D24, TSC22D3, TBC1D23, PECR, PTMS,
MTFR1, ISCA1, KAT8, CC2D1B, TBC1D2, DDA1, LENG8, VPS33B, MPZL2, IMPA2, USP8, PRKCZ, FAM120A, IFT74, HIP1R, OCLN, TOR2A, SIRT3, RPRD1A, PAN2, NDFIP1, TRMT2B, ZFYVE26, COPG2, NOTCH3,
METTL9, CCDC28A, BMI1, LIN9, GOLM2, SLC41A3, DNAJC25, TTC21B, MANBA, OXNAD1, DUSP23, RBM27, GSTM3, IRF2BPL, MORC2, FSD1, NF1, ATG16L1, RFXAP, EMB, ZMYM2, TTC27, BNIP1, SLC19A1, KRTCAP3,
PPP1R13B, COG4, ATP6V0A1, SLC27A2, UBR3, BCKDK, SLC16A7, MRGBP, VAPB, MRPS10, PLXNA2, EMC8, TRERF1, EPN2, RBSN, MAPK3, RMI2, NDFIP2, RNF115, MRS2, STX4, PBLD, DOCK1, FBP1, FBXW11,
SCRN2, C12orf57, IQGAP3, MED7, VPS39, ZBTB7A, USP3, ABHD6, MYO5C, KRT13, PTDSS2, PLD1, NAA35, POLR3B, LMBRD2, MAN1A2, FAM91A1, POF1B, PIK3C2A, MAN2A2, CTPS2, ADCK5, KCTD3, UNC119B, TANC2,
LEMD2, CRACR2A, NEDD4, TRPM4, PPFIA3, WFS1, OSBPL2, HTD2, KIAA1217, PHYKPL, PIGK, APPL2, CERS6, SRCAP, KYNU, RBM25, SLC9A1, SAP30BP, COMMD10, TM7SF2, CASP8, EIF2AK3, EIF4ENIF1, CRNKL1, ARNT,
CHM, COL14A1, DBNDD1, ERMP1, URGCP, MAGI3, PACS2, KDM1B, OGDH, SNX8, TRIM16, NSD2, FUCA1, IFT140, ABCA3, CLIP1, NF2, SULT1A3, PLEKHA7, SAAL1, METTL17, POLI, SURF1, SLC33A1, EXOC6,
BAG1, DOLK, MKLN1, RAB3D, WHR1, SPPL2A, CRABP2, PPL, UGDH, AKAP9, HLCS, UEVLD, SBNO1, MOCOS, CTNNBIP1, CLDN3, TTI1, STAM2, VPS8, NECAP1, EVPL, TCF25, XRN1, COG3, NANS,
COIL, FAM8A1, SDC4, PAN3, ING1, RELL1, DARS2, ATG3, GPAT4, FAM120C, TMEM222, BROX, CDC42BPG, COBL, COQ3, ACBD7, SCRN3, DHX40, RBKS, CETN3, SNX7, PTGR2, UXS1, AFF4, MYEF2,
POLD4, GLCCI1, NT5DC2, RAB21, ARHGAP39, POT1, RNASEL, TRIM33, CHTF18, JADE2, WDR45, AKTIP, BRAT1, CBX8, PKP4, HAX1, KRAS, MED30, ERLIN1, MLPH, PPM1H, VGLL4, IRS1, SH2D3A, TDRD7,
EOGT, ZCCHC10, SECISBP2, ATP6V0D2, BRWD1, PPFIA1, MRPL28, KDM5C, CBFA2T2, GAN, HIF1AN, MBLAC2, DMAP1, SRPK2, PIK3CA, SMG7, IPO13, SLC30A6, SETD7, FGD4, GAB1, TUFT1, TMEM68, SHTN1, GTF3C2,
TRIM24, KDM6A, BRIP1, TELO2, PHF12, CXXC1, ACBD5, VPS13B, RUFY2, DHTKD1, SIGIRR, RILPL1, AZI2, RAP1A, COX16, PLEKHG4, GNA14, GUSB, METAP2, ZBTB2, SLC20A2, SCAI, CCDC88C, RBL2, ARHGAP35,
UPF2, ATG2A, TMCC1, PIGX, GNG10, WDR48, VLDLR, MTUS1, SCOC, PACSIN3, DGKQ, ZNF618, NCOA2, DIP2A, CLTB, RSPRY1, WBP11, PYGO2, ATG2B, KPNA6, GFER, HAUS5, ATP6AP2, KIF5C, BCR,
GTF2B, SMAD5, TEX2, LDB1, SCYL3, FOXJ3, GNPTAB, LZTS2, C1orf35, GSTT1, CHMP4C, RRAS, NUMB, ATP9A, RALGAPB, LRP10, COQ7, PHF14, UTRN, MDP1, CHFR, PHAF1, NME3, ADAT1, RNASEH1,
CCDC22, CCDC91, FAM20B, RMND1, POLG2, BRAF, DOCK9, MNT, PANK4, DNAL1, ENTPD6, TMEM106B, CGN, WDR37, WDR4, CYB561, TAMM41, HDDC3, ULK1, BCL7B, TOR1A, TIMMDC1, DCAF7, SSH3, GTPBP3,
LONP2, RAD23B, SPIRE1, ZZEF1, COG6, PRKAB2, VPS18, ANKRD17, LATS1, SPPL2B, TMEM38B, PPP1R9B, ERGIC3, OXR1, SPC25, ARFGEF3, OTUD7B, PITPNC1, GFM2, SNX16, ADAM15, BRCA1, UNK, TRIP11, MAGI1,
KLC1, LRRC14, SLC25A40, ACSF3, BAHD1, SAPCD2, EAPP, BPTF, USP6NL, UQCRH, TSPAN6, PTPRK, SGPP1, CA5B, DOCK7, IMPACT, AATF, GTF2H3, RPS6KA1, HMGN2, HSD17B7, PHYH, TRUB2, SEPSECS, TIMP2,
GTF2H5, LPIN3, CC2D1A, WIZ, EVI5, MSI2, LRSAM1, STK3, SREBF2, SENP6, JAG1, CIT, ANO10, ZNF592, SLC35A2, LACTB, ASPSCR1, CES2, SHMT1, DLG5, MYO9A, FAM120B, TBCA, ESRP2, STK11IP,
AP4E1, MAP4K3, GRHL2, MAPT, XXYLT1, ERCC4, HEATR6, KLHDC4, DMXL1, GTF3C3, ASXL2, ELMO3, RSRC2, HADH, GPRIN1, TAF1, TMEM50A, AP1G2, NFS1, YEATS4, APPBP2, RCCD1, WDR54, YME1L1, SETD2,
TRIM3, MPP7, GRIPAP1, EFNB2, COPZ1, AREG, MPRIP, NEK1, HTATSF1, LDAF1, ATP11A, CDC40, PTGFRN, SULF2, PRRC2B, PIK3CB, C6orf47, BOLA3, PURB, AHR, NKTR, ZNF830, ZDHHC20, NRCAM, BCL9L,
SNIP1, ATP2B1, EIF4G3, UNC13B, SEPTIN8, SLC39A10, GATAD1, RUNDC1, NEURL4, MAN2B2, HAUS3, MLST8, UAP1L1, ITSN1, ARFRP1, ZNF512B, BLOC1S2, DHX29, PHF3, ROBO1, SVIL, MMADHC, NFX1, VPS53, PDCD10,
GALC, MTO1, TANK, NEK4, HIRIP3, LARP7, HOMER3, PIAS1, ABI2, RNF168, MTHFSD, CDK13, NBEA, ABCD4, DNAJC21, CNPY4, LLGL2, ZFAND6, GAPVD1, AJUBA, NAPRT, AMDHD2, RAB22A, PFKFB3, SLC27A3,
SLC9A6, RAB17, PTCD1, PIGS, NUS1, ATF2, POGK, ZBTB10, PACSIN1, PATZ1, FOXP1, STAG1, SLC43A2, TTC19, WDR81, ACSS3, JUNB, DHX38, CELSR1, DLG3, ERBB3, RSBN1L, ITPR3, MICU1, OMA1,
ADPRS, TBCC, GDPD3, CRIP2, AGRN, PTPRS, EHMT2, PPP1R37, GCC1, RNF10, SLC61A1, DIS3L2, RXRA, TMEM208, TOM1L2, IRAK1, SMPD2, TRIOBP, TRNAU1AP, GPATCH1, NDEL1, ADI1, PARD6B, MORF4L1, HPS5,
STMN3, TMED1, RUFY1, MED16, RXRB, STYX, BCAS3, PTPN3, DOP1B, SLC12A9, DCAF10, MDK, PPP4R1, PARD3, FCHO2, TPK1, MBD3, STX3, RLIG1, TTF1, AKT2, SFXN2, REPS2, TMEM59, FUNDC1,
CENPX, TMEM51, GRN, CENPS, STX6, PPP2R5E, KHNYN, GCC2, CCDC90B, RNF20, SLC25A16, CRELD1, SPG21, ZBTB40, CASZ1, HOMER1, DCAF11, TUBG1, SUFU, ERCC1, NAB2, ENPP1, ZC3H13, GPC1, RICTOR,
RALGAPA2, TMEM259, ZNF768, RNF2, USP32, MRPL24, BCL2L12, EPS8L2, RERE, B3GAT3, GLT8D1, BEND3, RRM2B, KIF16B, TSEN34, PMF1, HYI, TAF8, RIMOC1, DIDO1, NPEPL1, TRPM7, MFN1, KBTBD2, PRKACG,
SEZ6L2, CNOT12, STX18, KIF3B, RNF169, TBX3, RREB1, DSC1, SAP30L, TONSL, ARL8B, HYPK, LIN7A, ANKFY1, RAB12, TP53BP2, HNRNPH2, C11orf68, SLC27A4, NHSL1, SNTB2, CREBBP, POLG, CENPC, BCKDHA,
PNMA1, SIRT1, ARHGAP32, ATP5ME, RCOR1, RAB31, RBM12B, PALM, ZHX2, TSC22D1, MFSD6, C3orf38, EXOC6B, RNF25, FLOT1, RNF41, NEU1, PPP1R13L, KIF13A, RAD54B, NHSL3, CAMSAP2, SNX30, GNG7, ZMYND11,
MB, TRIM11, TFPT, TMEM237, REEP3, PMS2, CDC37L1, KLHL7, DHRS1, GMEB2, SMAD3, POLR3D, CCDC85C, CHCHD1, VAC14, DPYSL5, MED19, STXBP5, ZMIZ1, CSPP1, TSC2, GAK, PBXIP1, RAB33B, SLC38A10,
ZYG11B, PREB, OS9, GET4, CGREF1, RABEP2, MIER1, EPB41L5, KDM2A, UBE3A, XPC, HINT3, GET1, CHCHD4, DHRS13, DCLK1, CHKB, CCNYL1, WDFY3, HS1BP3, ANKMY2, DNAJC9, MREG, RALGAPA1, NEO1,
MMUT, PI4K2B, POLE4, SPRYD3, NCOA5, REST, ZDHHC13, LAMTOR2, PCCB, CORO2A, ZFYVE21, ATP11C, PHRF1, ELF2, TP53I11, PBRM1, ACAP2, TMF1, NUCKS1, RPS6KA4, SMG5, KLC4, DNAAF2, FLOT2, MARF1,
MED14, COG7, WDR24, NR2C2AP, RNF123, SACK1H, EXOC4, NUDT2, TSLIG3C, RALBP1, DDHD1, PARS2, ABHD12, VANGL1, ELMOD2, CYRIA, MRPL49, TSG101, GTF2A1, CCDC71L, CLDN4, NPTN, EPN3, THOC1, ITFG2,
TMEM141, PTPN2, ING4, EXOC1, TAOK2, PLSCR3, NISCH, RAD50, STARD3, OSBP2, SLC25A24, FBXL18, MAPRE3, TAF5, ALKBH4, SERINC1, MICALL1, ALG13, CENPQ, ARHGAP12, ZFTRAF1, TATDN1, BAZ2A, VMA12, VGF,
EPS8L1, ADARB1, SPAG9, SCIN, MED22, PHF19, RPF2, NAPB, NFKBIA, SORT1, ARHGEF16, PLXNA3, VWA5B1, CCNT2, UQCC4, STK25, PLA2G15, CLU, RAB11FIP4, TACC2, SRGAP1, INPPL1, GRAMD4, KIN, MANBAL,
CHAC2, INO80, MLF2, STRN3, TMED10, CIC, GNPNAT1, TAF2, NAA30, ATAD2, CIB1, NUDT14, LYST, CCNDBP1, MFN2, RECQL5, KIF23, LSG1, SMARCB1, NELFA, RAPH1, ALG9, CRCP, MARVELD3, EMC9,
BAG3, CYBRD1, ENOSF1, PKN2, DOCK6, CDC50B, POLK, DTWD2, SHANK2, OPLAH, TRPS1, C15orf40, INTS8, MAP2K7, GOLGA5, HSCB, FBXW9, INTS4, CDC34, AP4S1, BAG5, ANKRD16, RP9, IGSF3, JADE3,
FAM177A1, LENG9, CRYL1, PLXND1, CDC42EP4, KCNK1, MYO19, SLC20A1, RBMX2, FAR1, POLR2H, CCND3, AP5M1, CCDC126, LRRC41, XPNPEP3, UBE2Q1, SHROOM1, GLRX2, CYP20A1, BRAP, IGBP1, GULP1, SH3BP5, ABAT,
CLK3, CMC2, SRSF6, MOCS2, EPC1, JMJD6, PPP1R21, PLEKHM1, RNF170, FHIP1B, ARHGEF12, AKAP10, COG5, MED10, HERC4, VPS45, DDR1, GTF2H1, CNNM3, NBEAL1, NUMA1, CRBN, SHC1, CENPU, PTPRG,
FOSL2, TMEM184C, MYH14, SMG1, TSKU, CNNM4, CALCOCO2, MYO6, IGFBP4, COMTD1, WDR55, ODR4, HEXA, LRRC58, GFRA1, ANAPC2, MYO5B, PGM5, USP40, NBR1, RAB23, TRMT61B, GDE1, MARVELD2, FMR1,
BCAS1, C1orf198, CDK5RAP2, RALB, EEIG1, FIGNL1, DDX31, VPS28, L1CAM, SPINT2, MED26, TBCEL, PLEKHA1, LZIC, XRCC4, TTL, TMEM87A, TMUB2, ANKRD50, MED4, RAP2C, TRAPPC9, PRKRIP1, UBXN2B, YBX2,
ZNF277, SART1, BCAM, TAF6, ICA1, KIF4A, SLC30A5, ULK3, TTC3, STK32C, KLHL11, NR2C2, GLMN, SCLY, SACK1B, PDE4DIP, TAF7, BLTP3B, SEMA4C, RNF40, CCDC93, NTAN1, EXOC3, PALS1, CUL7,
RBM45, GPS2, TOR3A, DNM1, DTWD1, SNX17, ALDH3B1, GOLGB1, MFSD1, WDTC1, STX16, HEXIM2, DICER1, GOLGA7, FBXW2, MTG1, SULT2B1, TBP, PPP3R1, ARF5, NCOA4, GTF3C4, WDR41, WDR13, TUT7,
ARB2A, DNAJA3, SRBD1, CST3, ITPK1, PLEKHA6, VPS37B, ABL1, SYTL2, USP4, KRT80, SARAF, MTX3, GLTP, TSC1, PI4K2A, TACO1, PI4KB, SPAG1, KAT5, SIX4, SPTBN2, VMA22, MANSC1, CTSL,
EXD2, AIF1L, CCNB2, RABGAP1, OSBPL1A, TRMT11, MAST3, UBL7, SIL1, PLD2, OPA1, LXN, NACC1, PAIP1, FAAP100, INTS6, GATA3, COG1, PPP1R12A, LRPAP1, EPB41L4B, IFT20, MTIF3, WWP1, POLR3C,
RTF1, NUBPL, CLK4, KXD1, BSDC1, GGPS1, PHACTR2, PLXNB1, BRD1, MEA1, ARL6IP4, COX19, PHKA2, TRIAP1, DIAPH2, PPM1E, GPRC5C, YBEY, INO80B, MBTPS1, SUGP2, ASAP2, UCKL1, NINJ1, ACAA1,
SPG7, RASAL1, MAPK9, INTS5, ZBED1, ENDOG, MYO1D, PTAR1, SPATA20, BIRC2, BSPRY, GDAP2, UBAP1, OSBPL11, MYO5A, P4HTM, ZNF687, ARFGEF1, ATG7, N4BP1, ATAD2B, PIAS4, SOS2, ALKBH2, PREX1,
CBX4, POMGNT1, FARP2, NCOR2, CDK9, TMEM135, FBXL17, COA5, EPC2, PATJ, FBXO11, EPS15L1, BRD7, RAB25, KIF20A, NSMAF, IDNK, LAMA5, MIB1, DROSHA, TBC1D9B, TNRC6C, CASP6, HARS2, CLIC3,
IFT27, NOS1AP, TRRAP, STXBP3, CCDC6, STAP2, NIPSNAP3A, N4BP3, ATP8B1, GBA2, MTOR, JMY, RPUSD3, ARMCX1, CCNH, NOP16, PMS1, DPCD, TMEM87B, ORC5, TPRN, PSEN1, ESRRA, KIF22, FSAF1,
ZNF609, EPM2AIP1, MADD, RNF34, FKBP15, DUSP12, TECPR1, RBM23, ZNF3, RARS2, PC, PHF20L1, AGGF1, RHOB, SDHAF2, ZFYVE16, ATF7, DHX8, PYURF, UACA, RBFA, ZGPAT, RNF146, CUEDC1, WIPI1,
GNA13, SNX21, MRPS21, DOCK5, UBIAD1, ANKRD40, DCAF5, MED13, ZHX1, SPINT1, MRM1, ZNF579, FOXP4, SIN3A, PCDH1, SLC35A1, INO80C, LDLRAP1, GTF2H4, ARID4A, BIRC6, S100A13, KLC2, ATXN2, TEX10,
KIDINS220, SMG6, PBX1, USP34, ZHX3, PCGF5, PROM2, BOLA1, DCUN1D3, SLC12A7, GOLGA2, TSC22D2, BOD1, TDRKH, CCNY, TM9SF1, RSF1, TMEM115, TSPAN15, DHX32, BARD1, ZER1, RNF139, ATP5F1D, CRK,
CAPN5, ATG13, USP12, SPIN1, ELAPOR1, GTF3C6, ATXN3, VARS2, NVL, MICALL2, ALKBH1, POP5, TRIM56, CHCHD5, DGUOK, UCK1, BRMS1L, GBA1, MAN1B1, SGSM3, HELZ, PCTP, MPHOSPH8, RBP7, AP1AR,
ACSF2, HMG20B, NIPBL, TRIM36, SLC7A6OS, ANKRD28, FCER1G, MCRS1, FILIP1L, HIP1, COX11, MOB4, KIFAP3, VTI1A, COMMD5, MUL1, LUC7L2, ASL, WWOX, SLU7, KRI1, VASN, WDR47, AP4M1, D2HGDH,
ATP13A3, DNAJA4, SLC12A2, SPECC1L, DDX41, LAMB2, PPP6R2, ARMC9, RAB3IP, NAIP, ASB6, CHPF, DSP, VPS33A, DUS2, KIFBP, KIF5B, AP5S1, ARFIP1, RBM5, THAP12, IRF6, CAAP1, HACL1, PLEKHA5,
TGFBRAP1, CCDC9, LEPROTL1, GLG1, PDPK1, KDM2B, CLCN7, GZF1, SCAF8, OCRL, RDH14, INPP4B, TMX4, KDM5B, PRMT7, TFAP2C, LSM14A, RAI1, UBE4B, POLR2K, ABCA2, RABEP1, ANK3, RIPK1, DAAM1,
ZC3H7A, RMDN1, EIF2B2, MED17, NOA1, FBXO9, YIPF6, TUBGCP3, MPG, BAP1, CABP7, TBC1D22B, SCFD2, NARS2, NEDD8, CAB39L, GOLGA4, HMMR, AFG2B, SPECC1, SFT2D3, PXDN, CA2, CHD6, POGZ,
OPHN1, ATXN1L, PARP16, HABP4, EPS8, GUF1, SLC39A6, TICRR, MTA1, EP400, THAP4, CEP44, MSRB2, STK11, SH3BP4, RAPGEF6, PRDM2, PPP1R12C, RAP1GAP, ARMC7, CALML5, RB1CC1, NUCB2, RFX5, SUGP1,
TCEAL1, VPS16, PKP1, IREB2, ITGB8, ST3GAL1, SNX14, EHHADH, TXNL4B, TAPT1, JUN, INTS2, TOP2B, NEB, FECH, POMK, SUOX, NMNAT1, MAN2C1, ISCA2, PPP2R5A, CDIPT, TUSC3, MARK3, CAMSAP1,
USF1, MND1, WRNIP1, AIFM2, SENP7, BCAP29, RBM47, SH3GLB2, CDKN1A, XIAP, ARFGEF2, PDK2, PARG, EEIG2, TARBP1, C1orf50, PIK3R2, EIF2AK1, HMG20A, LMTK2, OGFOD2, ALG2, PPP2R5C, CAMLG, RRN3,
GPSM2, PSMD6, SIK2, TMEM62, CRTC1, PLEKHG3, NR2F6, TAF11, PLXNA1, SCYL2, ARHGEF5, SNF8, DIS3L, GIPC1, PPP1R3D, SENP8, GTF2IRD1
